Organism: Homo sapiens
Source: Human Phenotype Ontology gene annotations

Genes with this phenotype in their diseases (5):
- FOXP3 (forkhead box P3): immune dysregulation-polyendocrinopathy-enteropathy-X-linked syndrome (OMIM:304790, 9/28)
- KCNJ11 (potassium inwardly rectifying channel subfamily J member 11): diabetes mellitus, transient neonatal, 3 (OMIM:610582, 1/4); maturity-onset diabetes of the young type 13 (OMIM:616329, 1/4)
- RNU6ATAC (RNA, U6atac small nuclear): Mendez-Johnson immunoneurologic syndrome (OMIM:621585, 2/4)
- ITCH (itchy E3 ubiquitin protein ligase): Syndromic multisystem autoimmune disease due to Itch deficiency (ORPHA:228426, occasional)
- FCGR2C (Fc gamma receptor IIc (gene/pseudogene)): Immune thrombocytopenia (ORPHA:3002, frequent)

Genes in whose patients this phenotype was looked for and not seen (4):
- CD274 (CD274 molecule): infantile onset multisystem autoimmune disease 5 (OMIM:621235, 0/2)
- DUT (deoxyuridine triphosphatase): bone marrow failure and diabetes mellitus syndrome (OMIM:620044, 0/2)
- PAX4 (paired box 4): maturity-onset diabetes of the young type 9 (OMIM:612225, 0/1)
- PDCD1 (programmed cell death 1): autoimmune disease with susceptibility to mycobacterium tuberculosis (OMIM:621004, 0/1)

Phenotype: Anti-glutamic acid decarboxylase antibody positivity
The presence of autoantibodies (immunoglobulins) in the serum that react against glutamic acid decarboxylase.
Identifier: HP:0025329
Synonyms: Anti-GAD antibody positivity
Parent terms: is a Autoimmune antibody positivity
